amyloid-beta metabolic process
Canis lupus familiaris, Gene Ontology annotations

The chemical reactions and pathways involving amyloid-beta, a glycoprotein associated with Alzheimer's disease, and its precursor, amyloid precursor protein (APP).

Identifier: GO:0050435
Synonyms: amyloid-beta metabolism; beta-amyloid metabolic process; beta-amyloid metabolism
Parent terms: is a metabolic process
Child terms with annotated genes: amyloid-beta formation (8); amyloid-beta clearance by cellular catabolic process (5)
Aspect: biological process
Evidence codes: IBA biological aspect of ancestor; IEA electronic annotation

Genes annotated directly (1):
- BACE2 (beta-secretase 2): involved in, IBA; IEA

Genes annotated directly: involved in, IEA (4):
ACE, BACE1, IDE, APEH

Further genes annotated to more specific terms (13):
ABCA7 APH1A APH1B APOA1 CD36 LRP1 LRP4 LRP6 NCSTN PSEN1 PSEN2 PSENEN TREM2
